Relations of Homo sapiens TMED7 in curated interaction databases, through Pathway Commons

TMED7 interacts with ABCB9 (BioGRID) [PMID 33961781]; ADGRG5 (IntAct/BioGRID) [PMID 28514442, 33961781]; ADGRL1 (BioGRID) [PMID 33961781]; AGR2 (BioGRID) [PMID 30575818]; ATP13A2 (BioGRID) [PMID 33961781]; ATP9A (BioGRID) [PMID 33961781]; BLZF1 (BioGRID) [PMID 33961781]; BSG (BioGRID) [PMID 34709727]; CANX (BioGRID) [PMID 35271311]; CD79A (BioGRID) [PMID 33961781]; CD79B (BioGRID) [PMID 33961781]; CDK7 (BioGRID) [PMID 36042349]; CELSR3 (BioGRID) [PMID 33961781]; CIZ1 (BioGRID) [PMID 33961781]; CTBP1 (IntAct) [PMID 31041561]; CTXN1 (BioGRID) [PMID 33961781]; DGAT1 (BioGRID) [PMID 33961781]; EIF2AK3 (BioGRID) [PMID 33961781]; ELAVL1 (BioGRID) [PMID 19322201]; ELMOD1 (BioGRID) [PMID 33961781]; EMC7 (BioGRID) [PMID 33961781]; ESR1 (IntAct/BioGRID) [PMID 31527615]; ESR2 (BioGRID) [PMID 29509190]; FGF16 (BioGRID) [PMID 33961781]; FGF9 (IntAct/BioGRID) [PMID 28514442, 33961781].
TMED7 interacts with GABRE (BioGRID) [PMID 26186194]; GOLGA2 (BioGRID) [PMID 33961781, 35271311]; GORASP1 (BioGRID) [PMID 33961781]; GORASP2 (IntAct/BioGRID) [PMID 28514442, 33961781, 35271311]; GPM6A (BioGRID) [PMID 33961781]; HECW2 (BioGRID) [PMID 33961781]; HK1 (BioGRID) [PMID 31536960]; HOXB6 (BioGRID) [PMID 33961781]; KCNG1 (BioGRID) [PMID 33961781]; KIF14 (BioGRID) [PMID 33961781]; KIR2DL4 (BioGRID) [PMID 33961781]; MAPK6 (BioGRID) [PMID 26972000]; MAPT (IntAct) [PMID 35063084]; MMP15 (BioGRID) [PMID 33961781]; NID2 (BioGRID) [PMID 33961781]; NRP1 (BioGRID) [PMID 34709727]; NUS1 (BioGRID) [PMID 33961781]; OCRL (IntAct) [PMID 25107275]; PA2G4 (IntAct/BioGRID) [PMID 26186194, 28514442, 33961781]; PDPK1 (IntAct/BioGRID) [PMID 31980649]; PGRMC1 (BioGRID) [PMID 35271311]; PLEKHH3 (BioGRID) [PMID 33961781]; PML (BioGRID) [PMID 33961781]; POM121 (BioGRID) [PMID 33961781]; POM121C (BioGRID) [PMID 33961781].
TMED7 interacts with POMK (IntAct/BioGRID) [PMID 32707033]; RAB1A (BioGRID) [PMID 35271311]; RAB1B (BioGRID) [PMID 35271311]; RAB5A (IntAct/BioGRID) [PMID 31980649]; RER1 (BioGRID) [PMID 35271311]; RPN2 (BioGRID) [PMID 36168628]; RPUSD4 (BioGRID) [PMID 33961781]; SCN3B (IntAct/BioGRID) [PMID 28514442, 33961781]; SEC23A (IntAct) [PMID 9472029]; SLC12A7 (BioGRID) [PMID 33961781]; SLC27A6 (BioGRID) [PMID 33961781]; SLC30A5 (BioGRID) [PMID 33961781]; SLC30A6 (BioGRID) [PMID 33961781]; SMOC1 (BioGRID) [PMID 33961781]; SMPD2 (BioGRID) [PMID 33961781]; SURF4 (IntAct) [PMID 18287528]; TBP (IntAct) [PMID 17158164]; TGOLN2 (BioGRID) [PMID 35696571]; TMED10 (IntAct/BioGRID) [PMID 10359607, 12237308, 18287528, 26186194, 28514442, 33961781 and 1 more]; TMED2 (IntAct/BioGRID) [PMID 10359607, 12237308, 18287528, 28514442, 33961781, 35271311]; TMED4 (BioGRID) [PMID 33961781]; TMED9 (IntAct/BioGRID) [PMID 10359607, 18287528, 33961781]; TMEM106B (BioGRID) [PMID 33545068]; TMEM30A (IntAct/BioGRID) [PMID 26186194, 28514442, 33961781]; TMPRSS11B (BioGRID) [PMID 33961781].
TMED7 interacts with TMPRSS3 (IntAct/BioGRID) [PMID 21988832]; TP53I13 (BioGRID) [PMID 33961781]; TRIM25 (BioGRID) [PMID 29117863]; TRIM67 (BioGRID) [PMID 36215168]; TUSC3 (BioGRID) [PMID 33961781]; VANGL2 (BioGRID) [PMID 33961781]; VCP (BioGRID) [PMID 29599191]; VIRMA (BioGRID) [PMID 29507755]; WDR5 (BioGRID) [PMID 33022573]; WNT11 (BioGRID) [PMID 33961781]; YIPF5 (BioGRID) [PMID 35271311]; ZRANB1 (BioGRID) [PMID 35944360].